Organism: Homo sapiens
Source: Harmonizome dataset ENCODE Transcription Factor Targets
Set type: transcription factor
Association: target gene-transcription factor associations by binding of transcription factor near transcription start site of gene
Measurement: transcription factor DNA-binding by ChIP-seq

Genes (16):
PARP2, NEAT1, ZFP36L1, RPPH1, WDR74, SNX16, RMRP, MIR3193, RNU6ATAC, CCDC107, RNU11, MED16, MLLT10P1, ID1, GSTA4, TMEM259

Gene set: BRF2
BRF2, RNA polymerase III transcription initiation factor 50 kDa subunit. This gene encodes one of the multiple subunits of the RNA polymerase III transcription factor complex required for transcription of genes with promoter elements upstream of the initiation site. The product of this gene, a TFIIB-like factor, is directly recruited to the TATA-box of polymerase III small nuclear RNA gene promoters through its interaction with the TATA-binding protein. [provided by RefSeq, Jul 2008] (NCBI Entrez Gene Database, 55290)
Link: http://www.ncbi.nlm.nih.gov/gene/55290
